Organism: Bos taurus
Source: Gene Ontology annotations
Aspect: molecular function
Evidence codes: IBA biological aspect of ancestor; IDA direct assay; IPI physical interaction

Genes annotated directly (5):
- P00974: enables, IDA PMID:4338
- PLAUR (plasminogen activator, urokinase receptor): enables, IPI with UniProtKB:P00750 PMID:8186264
- CSN1S2 (casein alpha-S2): enables, IPI with UniProtKB:P00750 PMID:8186264; IPI with PLAT PMID:8186264; IPI with UniProtKB:Q9MZF7 PMID:8186264; IBA
- CSN3 (casein kappa): enables, IPI with UniProtKB:P00750 PMID:8186264; IPI with PLAT PMID:8186264; IPI with UniProtKB:Q9MZF7 PMID:8186264
- SERPINE1 (serpin family E member 1): enables, IPI with PLAT PMID:8186264; IPI with UniProtKB:Q9MZF7 PMID:8186264

GO term: zymogen binding
Binding to a zymogen, an enzymatically inactive precursor of an enzyme that is often convertible to an active enzyme by proteolysis.
Identifier: GO:0035375
Parent terms: is a enzyme binding
